SP2 (Sp2 transcription factor)
Homo sapiens, ChEA3 tissue library, heart

Content: genes co-expressed with the factor in samples of this tissue

Co-expressed genes (300):
IKZF1, GLI1, CD300A, ADGRE3, HNRNPA3P4, ST13P13, RP11-1109M24.7, LAMTOR5P1, NBPF2P, PRICKLE3, RP11-231P20.2, RP3-369A17.6, OOSP1, NFAM1, ALOX15, RAB27A, HPSE, C9orf40, TIFA, ADGRE1, PFKFB4, CORO1A, PTPN18, PTENP1, ZFYVE27,
SPATA18, SUOX, CCSAP, TOP3A, RTN3, IL16, ZNF514, LYN, CLC, SIGLEC10, UBA7, SAMD9L, MACO1, UBQLN4, RSL24D1, CNOT8, PROCR, SENP6, CDS2, GLRX5, DTX3L, TLCD4, MIDN, USP15, FGD5,
GLIPR2, PIK3AP1, GTF2A1, DDX39A, TFDP1, TPT1P9, ACTG1P12, TREML1, RP11-248E9.7, CCDC87, AL353662.1, CTD-2521M24.4, CTC-281F24.3, RHCE, HNRNPUL2-BSCL2, LAT, PPIL6, TMSB4XP4, POLR3G, ZNF789, JSRP1, PARPBP, MCMBP, MGAM, TACC3,
WHAMMP3, STK10, GIN1, SLC24A3, DCUN1D1, STON2, TRA2A, ARHGDIB, FAM117B, ZNF217, MPPE1, TXNL4B, PPHLN1, SPOPL, ELK1, SRP19, WDR24, SLC10A3, CWF19L1, SEPTIN7P2, RAB3GAP2, TSPAN33, KDM7A, FARSB, NHLH2,
DNM3, RNF10, ZNF384, TSC1, SLC35B1, GTF2A2, KLF2, FAU, SLCO3A1, TMEM87B, EYA3, UBE2N, MTCO2P12, SORL1, MAD2L1, ULK1, VKORC1L1, RBM10, CFAP69, TSC2, TXNDC12, BMI1, MAP3K1, STMP1, MALSU1,
STIM1, CAMTA2, ENTPD4, RNF169, CERT1, ZNF136, RGP1, ZNF383, CHTF8, VMA12, KLF3, MRPS16, H2AC6, MAX, IRGQ, DNAJB14, PIAS1, ACYP2, TMEM209, DAAM2, NUMB, FCGRT, VPS26C, TNFAIP2, ZNF252P,
TMC5, PPIP5K2, EXOC4, DDI2, HADH, INKA2, SCYL2, NPC1, SIRPA, CLTA, NUDCD3, ARAP1, FTH1P10, SLC25A37, FBXO38, PHF20L1, SCAND3, ARID3B, GRK6, TRIM13, ABL2, ANK1, SEC62, NOP56, NCOA3,
G3BP2, ZC3H6, EIF4E, H2BC18, MLF2, PRKAR2B, CELF2, EHD4, ATG2B, MAST2, IGF2BP1, NUP133, TTC7B, ERBIN, GABARAPL2, STK38L, PNRC1, SFT2D2, PPM1A, KIDINS220, B2M, GOLM1, FAM168B, LARP4B, SMCHD1,
SLC35E1, RANGAP1, FLII, SELL, NIN, RIOK3, PAQR5, ARHGEF40, LYZ, RXRA, HERPUD1, CHPF2, WBP2, MED13L, CADM1, DLEC1, CLCN3, TMX3, KDM3B, GNA13, PHIP, IFIT1, MTPN, ALOX12, ADGRE5,
OAZ2, TBC1D14, DCP2, USP47, FAM78A, POLR2J3, TAGLN2, PFDN5, RNF103, CCDC93, RPL7A, PCSK7, DNMT1, ZBTB4, CERK, ZZZ3, BICC1, DIRAS1, EP300, CEP120, NRGN, PSAT1, AKNA, ADD1, FTH1P2,
HERC2, MACROH2A1, USP28, CNN2, TMEM40, ZNF75A, SUN1, TGFB1, LIMS1, PPBP, CDC42SE2, KMT2C, TMEM258, CUX1, NCOR1, RPL28, CDC5L, ATF1, EHMT1, ITGA2B, CYCSP11, CT45A10, CCNL1, WFDC9, SRGN,
RPS24P14, SNHG32, GPR143YP, CHD9, RP11-489M13.3, RP11-296L22.7, FLNB, LUZP4P1, RP11-98D18.7, RP11-234B24.5, HINT3, RP1-125I3.4, CTD-2537L20.1, OR8G5, GALP, RBM20, MTCO3P24, CXXC4, CIMAP2, RP11-69M1.1, RP11-561N12.8, AC105443.2, HIGD1AP9, RP11-746P2.6, RP11-361A23.2
